# abolished protein localization to microtubule during vegetative growth

Organism: Schizosaccharomyces pombe
Source: PomBase single-locus phenotype annotations

A cell phenotype observed in the vegetative growth phase of the life cycle in which the localization of a protein to one or more microtubules does not occur.

Genes whose perturbation gives this phenotype (3):
- dad2 (DASH complex subunit Dad2): dad2delta (deletion, microscopy) PMID:20624975
- alp7 (kinetochore-associated protein Alp7): mia1delta151-300 (partial_amino_acid_deletion, Not assayed or wild type, microscopy) PMID:19879140
- ssm4 (dynactin microtubule-binding subunit, p150-Glued Ssm4): ssm4-KE (amino_acid_mutation, Not assayed or wild type, microscopy) PMID:9167972

Further genes annotated to more specific terms (6):
tea2, mto2, cut7, alp14, rsp1, mal3

Identifier: FYPO:0003269
Synonyms: abolished protein localisation to microtubule during vegetative growth; protein localization to microtubule abolished
Parent terms: is a abolished protein localization during vegetative growth
Child terms with annotated genes: abolished protein localization to microtubule during mitosis (3); abolished protein localization to microtubule during mitotic interphase (7)
